protein localization to nucleus
Macaca mulatta, Gene Ontology annotations

A process in which a protein transports or maintains the localization of another protein to the nucleus.

Identifier: GO:0034504
Synonyms: protein localisation to nucleus; protein localization in cell nucleus; protein localization in nucleus
Parent terms: is a protein localization to organelle
Child terms with annotated genes: protein import into nucleus (72); maintenance of protein location in nucleus (17); protein localization to nuclear envelope (6); protein localization to nucleolus (11); protein localization to condensed nuclear chromosome (1); protein localization to nucleoplasm (3)
Aspect: biological process
Evidence codes: IBA biological aspect of ancestor; IEA electronic annotation

Genes annotated directly (3):
- C15H9orf78 (chromosome 15 C9orf78 homolog): involved in, IBA
- GCKR (glucokinase regulator): involved in, IBA
- TOR1B (torsin family 1 member B): involved in, IBA

Genes annotated directly: involved in, IEA (23):
MDM2, CALR, XPA, RAP1GDS1, TOPORS, BRAT1, CNEP1R1, SIX4, LMNA, COL1A1, HHEX, PAF1, ZNF200, TRAF3IP2, ZBTB7A, DVL1, YWHAE, IPO4, SIX1, PIKFYVE, NUAK2, PML, MSX1

Further genes annotated to more specific terms (104):
SP100 UTP14A RRS1 NUP214 NUP155 GPN3 SUN2 TAF8 NUP50 MMP12 TNPO2 NUP62 TAF3 SUN1 NOP14 IPO7 RANBP2 HEATR3 RPAIN IL33 NUP153 FAM53A BARD1 PTTG1IP IPO8
FAM76B E2F3 RANGAP1 NUP35 LMNB1 NUP85 TERT APPL1 POM121C GPN1 NUP107 NPAP1 KPNA5 ATF2 FYRD1 KPNA1 PGR IPO9 ARL2BP KPNA7 NOTCH1 HNRNPU STK3 RAN RPF2
HIKESHI NUP88 WRAP53 SYNE1 SIRT6 SQSTM1 STAT3 STK4 KPNA2 EIF4ENIF1 KPNB1 TNPO3 ARL2 RRP7A NOC4L ELAVL1 LOC716654 PHB2 KPNA3 NUP160 TNPO1 FAM53C TPR PARK7 SUPT7L
SEC13 HEATR1 BCL3 SOX7 IPO11 NUTF2 LMNB2 NUP93 G2E3 NUP98 KPNA4 NOL8 NPM1 PRICKLE1 KPNA6 SNUPN UTP25 NOP53 APPL2 NUP188 NUP133 BBS4 IPO5 TMEM147 TMCO6
IPO13 RANBP6 FAM53B IMP3
